Organism: Mus musculus
Source: miEAA, NPInter mature

microRNAs (15):
mmu-miR-1197-3p, mmu-miR-190b-5p, mmu-miR-202-5p, mmu-miR-290a-5p, mmu-miR-292a-5p, mmu-miR-293-5p, mmu-miR-326-3p, mmu-miR-330-5p, mmu-miR-331-3p, mmu-miR-384-3p, mmu-miR-411-3p, mmu-miR-543-3p, mmu-miR-6339, mmu-miR-670-3p, mmu-miR-874-3p

microRNA set: NONMMUG034514
